Organism: Homo sapiens
Source: miEAA, miRTarBase mature

microRNAs (23):
hsa-miR-651-5p, hsa-miR-6816-3p, hsa-miR-30a-5p, hsa-miR-30c-5p, hsa-miR-4687-5p, hsa-miR-103b, hsa-miR-203a-5p, hsa-miR-30b-5p, hsa-miR-299-5p, hsa-miR-324-3p, hsa-miR-3651, hsa-miR-4266, hsa-miR-4779, hsa-miR-6779-3p, hsa-miR-30e-5p, hsa-miR-129-2-3p, hsa-miR-4695-5p, hsa-miR-7976, hsa-miR-129-1-3p, hsa-miR-1229-3p, hsa-miR-151a-3p, hsa-miR-30d-5p, hsa-miR-615-3p

microRNA set: SAE1
